Organism: Schizosaccharomyces pombe
Source: PomBase single-locus phenotype annotations

Genes whose perturbation gives this phenotype (4):
- etd1 (Spg1-binding protein Etd1): etd1delta (deletion, cell growth assay) PMID:19736319
- mis6 (centromere connector protein mis6): mis6-302 (amino_acid_mutation, Not assayed or wild type, microscopy) PMID:15930132
- nuf2 (protein Nuf2): nuf2-1 (unknown, Not assayed or wild type, microscopy) PMID:15930132
- sim4 (kinetochore protein sim4): sim4delta (deletion, microscopy) PMID:15930132

Phenotype: normal protein localization to mitotic spindle pole body during metaphase
A cell phenotype observed in the vegetative growth phase of the life cycle in which the localization of a protein to the mitotic spindle pole body is normal (i.e. indistinguishable from wild type) during metaphase of mitosis.
Identifier: FYPO:0005216
Synonyms: normal protein localisation to mitotic spindle pole body during metaphase; normal protein localization to mitotic SPB during metaphase; normal protein localization to mitotic spindle pole body during mitotic metaphase; normal protein localization to spindle pole body during metaphase during vegetative growth; normal protein localization to spindle pole body during metaphase of mitosis
Parent terms: is a normal protein localization to mitotic spindle pole body during mitosis
